# Mitochondrial complex IV deficiency

Organism: Homo sapiens
Source: Enrichr library Rare Diseases AutoRIF ARCHS4 Predictions
Set type: genes associated with a disease
Resource: https://amp.pharm.mssm.edu/geneshot/

Genes (200):
ACADS, ACADVL, ACAT1, ACO2, ACTA1, ACTN2, ACY1, ADRM1, ADSS1, ALDH4A1, AMPD1, ANKRD2, ANKRD23, APOBEC2, ASB10, ASB2, ATP2A1, ATP5F1C, ATP5MC1, ATP5MF, ATP5PF, AURKAIP1, BCAP31, C10orf71, CA3,
CACNA1S, CASQ1, CHCHD10, CHCHD2, CKM, CKMT2, CLIC5, CMBL, CMYA5, COQ8A, COQ9, CORO6, COX4I1, COX5A, COX5B, COX6A1, COX6A2, COX8A, CSRP3, CYC1, DCAF6, DCXR, DDT, DHRS7C, DUSP13B,
ECH1, ECHS1, EIF3K, ENO3, ESRRA, ETFA, FBP2, FBXO40, FH, FHL1, FHL3, FITM1, FXYD1, GAMT, GOT1, GOT2, GPX4, GSTO1, HADHB, HAX1, HHATL, HJV, HRC, HSPB8, ISOC2,
KLHL38, LDB3, LDHD, LMOD2, LRRC14B, LRRC39, MACROD1, MB, MDH2, MRPL11, MRPL12, MRPL14, MRPL20, MRPL21, MRPL24, MRPL28, MRPL37, MRPL41, MRPS15, MRPS24, MRPS34, MYADML2, MYBPC1, MYBPC2, MYF6,
MYH2, MYH7, MYL3, MYLK2, MYOM1, MYOM2, MYOT, MYOZ1, MYOZ3, MYPN, NDUFA8, NDUFAB1, NDUFB10, NDUFB9, NDUFS6, NDUFS8, NDUFV1, NDUFV2, NHP2, NME1, NME2, NOP10, NRAP, NT5C1A, OGDH,
PACSIN3, PARK7, PEBP4, PERM1, PFKFB1, PGAM2, PGM1, PHB1, PHYH, PLPP7, POLR2E, PPDPFL, PPIF, PPP1R3A, PRDX1, PRDX6, PRELID1, PSMA7, PSMB1, PSMD8, PTP4A3, PYGM, RAD23A, RPL3L, SCN4A,
SDHA, SDHB, SDHD, SERF2, SGCA, SGCG, SH3BGR, SHISA4, SLC25A11, SLC25A4, SLN, SMCO1, SMTNL1, SMTNL2, SMYD1, SNTA1, SPR, SRL, STAC3, STBD1, STOML2, STYXL2, SYNPO, SYPL2, TCAP,
TCEA3, TIMM13, TMEM147, TMEM38A, TMEM52, TMOD4, TNNC1, TNNC2, TNNI2, TNNT1, TNNT3, TOMM6, TRDN, TRIM54, TRIP10, TUFM, TXLNB, TXN, UQCR11, UQCRC1, UQCRFS1, UQCRH, UQCRQ, WI2-1896O14.1, XIRP2
